# regulation of glycolytic process

Organism: Danio rerio
Source: Gene Ontology annotations
Aspect: biological process
Evidence codes: IBA biological aspect of ancestor; IEA electronic annotation; IMP mutant phenotype

Any process that modulates the frequency, rate or extent of glycolysis.

Genes annotated directly (6):
- prkag2a (protein kinase, AMP-activated, gamma 2 non-catalytic subunit a): involved in, IBA
- prkag2b (protein kinase, AMP-activated, gamma 2 non-catalytic subunit b): involved in, IBA
- prkag3b (protein kinase, AMP-activated, gamma 3b non-catalytic subunit): involved in, IBA
- scn1lab (sodium channel, voltage-gated, type I like, alpha b): acts upstream of or within, IMP PMID:27066534
- slc2a6 (solute carrier family 2 member 6): involved in, IEA
- slc38a9 (solute carrier family 38 member 9): acts upstream of or within, IMP PMID:35457018

Further genes annotated to more specific terms (2):
- tigara (TP53 induced glycolysis regulatory phosphatase a)
- tigarb (TP53 induced glycolysis regulatory phosphatase b)

Identifier: GO:0006110
Synonyms: regulation of glycolysis involved in cellular glucose homeostasis
Parent terms: is a regulation of purine nucleotide catabolic process; is a regulation of generation of precursor metabolites and energy; is a regulation of carbohydrate catabolic process; is a regulation of ATP metabolic process
Regulates: regulates glycolytic process
Child terms with annotated genes: negative regulation of glycolytic process (2)
